# T cell activation and signaling (M5.1)

Organism: Homo sapiens
Source: Blood transcription modules (Li and others, 2014)

Genes (25):
- ITK (IL2 inducible T cell kinase)
- CD247 (CD247 molecule)
- PTPRC (protein tyrosine phosphatase receptor type C)
- CD2 (CD2 molecule)
- HLA-DRA (major histocompatibility complex, class II, DR alpha)
- IL12RB1 (interleukin 12 receptor subunit beta 1)
- CCR7 (C-C motif chemokine receptor 7)
- CD3E (CD3 epsilon subunit of T-cell receptor complex)
- CD4 (CD4 molecule)
- TRA@ /// TRAC /// TRAJ17 /// TRAV20
- PRKACB (protein kinase cAMP-activated catalytic subunit beta)
- TRAF3IP3 (TRAF3 interacting protein 3)
- TRA@ /// TRAC
- CD3G (CD3 gamma subunit of T-cell receptor complex)
- BIN2 (bridging integrator 2)
- CD3D (CD3 delta subunit of T-cell receptor complex)
- IL2RG (interleukin 2 receptor subunit gamma)
- ZAP70 (zeta chain of T cell receptor associated protein kinase 70)
- TRA (T cell receptor alpha locus)
- GIMAP6 (GTPase, IMAP family member 6)
- LCK (LCK proto-oncogene, Src family tyrosine kinase)
- PRKAR1B (protein kinase cAMP-dependent type I regulatory subunit beta)
- HLA-DRB1 (major histocompatibility complex, class II, DR beta 1)
- TRAT1 (T cell receptor associated transmembrane adaptor 1)
- CD52 (CD52 molecule)
